# GMP kinase activity

Organism: Candida albicans SC5314
Source: Gene Ontology annotations
Aspect: molecular function
Evidence codes: IBA biological aspect of ancestor

Catalysis of the reaction: ATP + GMP = ADP + GDP.

Genes annotated directly (1):
- GUK1 (guanylate kinase): enables, IBA

Identifier: GO:0004385
Parent terms: is a nucleoside monophosphate kinase activity
